Gene list: HEPHL1
Species: Homo sapiens
Database: Enrichr library BioPlex 2017
Set type: proteins that physically interact with the named protein or belong to its complex
Resource: http://bioplex.hms.harvard.edu/

Genes (25):
MRPL38 RPN2 ZMAT4 IL31RA DOLPP1 PMM1 CPLX3 FBXL4 OAZ3 LACC1 SETDB2 SEMG2 OR51E2 RAB11B GPBP1 TEX35 KIF3A APIP VTI1B PYHIN1 TBC1D14 NSMAF TFG COASY SGO2
